Organism: Mus musculus
Source: PANTHER Pathway, Enrichment Map gene sets
Note: members projected from human orthologs

Genes (1):
Mtr

Pathway: Methionine biosynthesis
Identifier: P02753
